Organism: Mus musculus
Source: miEAA, GO Annotations indirect mature

microRNAs (7):
- mmu-miR-15a-5p
- mmu-miR-181a-5p
- mmu-miR-3060-3p
- mmu-miR-425-5p
- mmu-miR-743a-3p
- mmu-miR-743b-3p
- mmu-miR-9-5p

microRNA set: COPII vesicle coat (GO:0030127)
